PMC7234920 F2
Homo sapiens, Enrichr library PFOCR Pathways 2023

Study: PMC7234920
Set type: genes read from a pathway figure of a published paper
Resource: https://pfocr.wikipathways.org/

Genes (18):
- SLC25A17 (solute carrier family 25 member 17)
- SLC25A16 (solute carrier family 25 member 16)
- PPCS (phosphopantothenoylcysteine synthetase)
- NUDT7 (nudix hydrolase 7)
- VNN2 (vanin 2)
- VNN3P (vanin 3, pseudogene)
- SLC25A42 (solute carrier family 25 member 42)
- NUDT19 (nudix hydrolase 19)
- PANK3 (pantothenate kinase 3)
- BPNT1 (3'(2'), 5'-bisphosphate nucleotidase 1)
- NUDT8 (nudix hydrolase 8)
- PPCDC (phosphopantothenoylcysteine decarboxylase)
- COASY (Coenzyme A synthase)
- PANK2 (pantothenate kinase 2)
- PANK1 (pantothenate kinase 1)
- PPAN (peter pan homolog)
- VNN1 (vanin 1)
- PANK4 (pantothenate kinase 4 (inactive))
